Organism: Mus musculus
Source: CellMarker 2.0
Tissue: Blood
Condition: normal

Marker genes (10):
- Cd86 (CD86 antigen): review (PMID 33775905)
- Cd40 (CD40 antigen): experiment (PMID 33637648)
- Nos2 (nitric oxide synthase 2, inducible): experiment (PMID 30439455)
- Itgam (integrin alpha M): experiment (PMID 34111449)
- Itgax (integrin alpha X): experiment (PMID 34111449)
- Adgre1 (adhesion G protein-coupled receptor E1): reported as F4/80; experiment (PMID 30357309)
- Ccr7 (C-C motif chemokine receptor 7): experiment (PMID 31681320)
- Cd80 (CD80 antigen): experiment (PMID 31681320, 33637648)
- Icam1 (intercellular adhesion molecule 1): experiment (PMID 34111449)
- STAT-1: experiment (PMID 33637648)

Cell type: M1 macrophage, Blood
Cell Ontology: CL:0000863
Papers: Pharmacological inhibition of the NLRP3 inflammasome reduces blood pressure, renal damage, and dysfunction in salt-sensitive hypertension. Cardiovascular research 2019 (PMID 30357309) | Targeting epigenetics and non-coding RNAs in atherosclerosis: from mechanisms to therapeutics. Pharmacology & therapeutics 2019 (PMID 30439455) | Compromised Bone Healing in Aged Rats Is Associated With Impaired M2 Macrophage Function. Frontiers in immunology 2019 (PMID 31681320) | Sema7A is crucial for resolution of severe inflammation. Proceedings of the National Academy of Sciences of the United States of America 2021 (PMID 33637648) | Macrophage phenotypes in tissue repair and the foreign body response: Implications for biomaterial-based regenerative medicine strategies. Acta biomaterialia 2021 (PMID 33775905) | P17 induces chemotaxis and differentiation of monocytes via MRGPRX2-mediated mast cell-line activation. The Journal of allergy and clinical immunology 2021 (PMID 34111449)
